Organism: Mus musculus
Source: TFLink, small-scale evidence

Targets (1):
- Hspb1 (heat shock protein family B (small) member 1): chromatin immunoprecipitation assay, inferred by curator [GTRD, TRRUST]; PMID 17994014, 29087512, 27924024

Transcription factor: Gtf2b (general transcription factor IIB)
